Disease: cleft lip-palate-ectodermal dysplasia syndrome
Species: Drosophila melanogaster
Database: Alliance of Genome Resources disease annotations
Description: A syndrome characterized by cleft lip, cleft palate, hypodontia, anodontia, microdontia, syndactyly, palmoplantar hyperkeratosis, onychodysplasia, and sparse hair that has material basis in homozygous mutation in the NECTIN1 gene on chromosome 11q23.
Identifier: DOID:0060773
Synonyms: autosomal recessive ectodermal dysplasia; Bustos Simosa Pinto Cisternas syndrome; cleft lip/palate-syndactyly-pili torti syndrome; CLPED1; Ectodermal dysplasia, cleft lip and palate, mental retardation, and syndactyly; Ectodermal dysplasia Margarita island type
Parent terms: is a autosomal recessive disease; is a orofacial cleft 7; is a intellectual disability; is a syndactyly; is a ectodermal dysplasia; is a syndrome
Evidence codes: IEA electronic annotation

Associated genes (1):
- Fas3 (Fasciclin 3): implicated via orthology, IEA based on NECTIN1 (Hsa), Nectin1 (Mmu)
